Organism: Mus musculus
Source: RegNetwork

Targets (531):
1500009L16Rik, 4930562F07Rik, 9130221H12Rik, Abcb7, Accsl, Acrv1, Adcy2, Adgrg1, Adprh, Aftph, Agps, AI597468, Alas1, Aloxe3, Amigo2, Amtn, Ank1, Ankra2, Arf6, Arhgap30, Arid4a, Arl15, Arl6ip1, Armcx5, Arpc4,
Asb3, Ascc2, Aspa, Asph, Asxl2, Atad2, Atl2, Atp1a1, Atp6v1g1, Atxn1l, Awat2, Azin1, Bag1, Bambi, Barhl2, Bax, Bbx, Bcat1, Bcl11a, Bcl2a1b, Bcl2a1d, Bmal1, Bnip3l, Bptf, Brd2,
Brinp3, Btbd7, Btbd8, C9orf72, Cacnb4, Calcoco1, Camk2b, Camkv, Camta1, Cand1, Casq2, Cat, Ccdc112, Ccdc88a, Ccdc93, Cct6b, Cd200l1, Cd200r3, Cd209e, Cd28, Cd69, Cd9, Cdca7l, Cdipt, Cdk13,
Cdk2ap2, Celf2, Cenpn, Cep70, Cfdp1, Chchd1, Chd6, Chic2, Chst11, Cibar1, Cldn25, Clint1, Clta, Cmss1, Cnnm2, Cnnm4, Cntn3, Cntn4, Copb1, Cox6b1, Cpd, Cpeb1, Cpsf6, Creb1, Creb5,
Crebrf, Crk, Crmp1, Csnk1d, Ctdspl2, Ctnnb1, Ctsf, Cx3cl1, Daam1, Dach2, Dazap2, Dcaf7, Dcx, Ddx17, Ddx3x, Dhx40, Dipk2a, Dlc1, Dmtf1, Dnajc12, Dnd1, Dpy30, Dr1, Drg1, Dst,
Dtwd1, Dus2, Dynll2, Dyrk1a, Eaf1, Ebp, Eeig1, Ei24, Eif4e, Eif5b, Elavl2, Emx1, Enpep, Epc2, Epha7, Erc2, Errfi1, Exoc8, Eya1, F13b, Fam171a1, Fam20b, Fam81a, Fbxl12, Fcho2,
Fgfr1, Fndc3b, Foxp1, Foxp2, Frmd6, Fut9, Fzd7, G3bp2, Gabra1, Gabrb3, Gabrg2, Galnt16, Gbe1, Ggnbp2, Gjc1, Glra2, Glyr1, Gpatch2l, Gpbp1l1, Gpc3, Gpc5, Gphn, Gpm6a, Gprc5b, Grk5,
Gsk3b, Gsx2, Gzma, Havcr2, Hipk1, Hivep2, Hlf, Hmgn3, Hnrnpa1, Hnrnpa3, Hook1, Hsd17b11, Hsd3b4, Hsf5, Htr4, Ica1, Iffo2, Igf1, Igfbp4, Ilf3, Ing2, Inhbb, Inpp4a, Inpp4b, Inpp5a,
Insig2, Ip6k2, Ipmk, Iqsec2, Ireb2, Irf2bp2, Isl1, Itga9, Itm2b, Jade2, Jarid2, Jpt1, Kalrn, Kap, Kat2b, Kat6b, Kcna4, Kcnj12, Kcnq2, Kdm2a, Kdm5d, Kit, Klc1, Klc2, Klf9,
Klhdc10, Klhl18, Klhl2, Kmt2a, Kpna6, Krcc1, Krt33a, Ktn1, Larp1, Lgr4, Lima1, Lims1, Lin28b, Lin7a, Lin7c, Lrig1, Lrp2, Lrrc49, Lrrc4c, Luzp1, Mab21l1, Magel2, Man2a1, Manf, Map3k1,
Mapk6, Mapre1, Marchf5, Marcks, Mat2a, Max, Mb21d2, Mbtd1, Mdh2, Mecp2, Med1, Med13l, Mia2, Mier1, Minpp1, Mknk1, Mkrn3, Mmp16, Mms19, Mpp3, Mras, Mtch2, Mthfd1l, Mtmr4, Mup20,
Mxi1, Myo18a, Myom2, Nab2, Ncald, Ncbp3, Ncor1, Negr1, Nfrkb, Nkrf, Nkx2-1, Nlrp4f, Nol4l, Npas3, Npr3, Npy6r, Nr0b2, Nr3c1, Nrp2, Nrxn1, Nsd3, Nsmce4a, Ntan1, Nudt4, Nup37,
Odc1, Odz2, Olig3, Onecut2, Opcml, Otud4, P4ha2, Paip2, Pam, Pan3, Papolg, Papss1, Parp9, Pcnp, Pde9a, Pdilt, Per2, Pgp, Pgr, Pgrmc1, Phox2b, Pianp, Picalm, Pik3r3, Pip4k2b,
Pip5k1b, Pknox1, Plcl2, Plekhh2, Pnma8a, Pnn, Poglut2, Pogz, Pola1, Polr2c, Polr2m, Pou2f1, Pou4f2, Ppm1d, Ppp1r17, Ppp2r5c, Ppp2r5e, Ppp3cb, Prb1b, Proser1, Prpf4b, Prrx2, Prune2, Prx, Psd3,
Psip1, Psma1, Ptbp2, Ptf1a, Ptpn5, Ptpn9, Ptprk, Rab27b, Rab3c, Rab5b, Rabac1, Rad54l2, Rap2c, Rapgef2, Rapgef6, Rbbp7, Rbm5, Rce1, Reps2, Rgs14, Rgs7bp, Rhoq, Rnf169, Rpia, Rtn2,
S1pr1, Safb2, Sar1b, Sash1, Sbno1, Scaf11, Scd4, Scfd2, Scin, Scn10a, Scn8a, Sdc2, Sec31a, Sel1l3, Sema3a, Septin11, Septin3, Sertad2, Sez6l, Sfpq, Shank2, Shtn1, Slain1, Slain2, Slc12a7,
Slc1a2, Slc24a5, Slc25a14, Slc25a24, Slc25a28, Slc30a1, Slc39a6, Slc4a4, Slc7a3, Slitrk3, Slitrk5, Smad2, Smad7, Smarca2, Smarcad1, Smg1, Smurf2, Snap25, Snx16, Snx22, Sorcs3, Spag9, Spats2l, Spmap2l, Spp2,
Sptbn1, Srgap3, Srsf1, Srsf5, Ssb, Ssr1, Sstr1, St3gal5, St8sia1, Stag2, Stk35, Stmn2, Strn3, Sub1, Sumf1, Sumo2, Suz12, Sybu, Syncrip, Synj2, Sys1, Tacc1, Tacstd2, Taf4, Tanc2,
Taok1, Tardbp, Tbc1d8b, Tceal3, Tceal5, Tceal6, Tdrkh, Tead1, Terf2, Terf2ip, Tfdp2, Tgfbr2, Tgfbr3, Tgif2, Timm17a, Tlnrd1, Tmc1, Tmeff1, Tmeff2, Tmem178, Tmem202, Tmpo, Tmub1, Tmx3, Tnpo3,
Top2a, Top2b, Tor1aip2, Tpm3, Trafd1, Trim3, Trim44, Trp53bp2, Trp53inp1, Trps1, Tspyl2, Tub, Tuba4a, Ubap2l, Ube2c, Ube2l3, Ube2z, Ubn2, Uhrf2, Ulk2, Upf2, Usp11, Usp21, Usp33, Uxt,
Vps37d, Vstm2a, Washc4, Wbp4, Wdr72, Ypel5, Ythdf2, Ythdf3, Ywhag, Zbtb18, Zbtb34, Zbtb44, Zc3h18, Zc3h6, Zcchc18, Zcchc2, Zcchc8, Zdhhc13, Zeb2, Zfhx3, Zfp263, Zfp36l1, Zfp516, Zfp704, Zfp827,
Zfr, Zfx, Zic3, Zkscan1, Zmym2, Znfx1

Regulator: mmu-miR-743a-3p
